ovary ruptured follicle
Mus musculus, Alliance of Genome Resources curated wild-type expression

Identifier: EMAPA:29880
Parent terms: is a ovary follicle
Child terms with annotated genes: germinal cell of ruptured follicle (2); granulosa of ruptured follicle (1)
Aspect: anatomical structure

Genes expressed here (3):
- Rpusd4 (RNA pseudouridylate synthase domain containing 4): (TS28, RNA in situ)
- Tnc (tenascin C): (TS28, RNA in situ)
- Wt1 (WT1 transcription factor): (TS28, RNA in situ)

Further genes annotated to more specific terms (1):
- Cpt1b (carnitine palmitoyltransferase 1b, muscle)
